Organism: Homo sapiens
Source: DisGeNET, curated associations
Class: Mental or Behavioral Dysfunction

Associated genes (7):
- SLC6A3 (solute carrier family 6 member 3): score 0.32; CTD; 1 papers
- CHRNA4 (cholinergic receptor nicotinic alpha 4 subunit): score 0.31; CTD; 1 papers
- IL1B (interleukin 1 beta): score 0.31; CTD; 1 papers
- POMC (proopiomelanocortin): score 0.31; CTD; 1 papers
- CHRNB2 (cholinergic receptor nicotinic beta 2 subunit): score 0.30; CTD; 1 papers
- HTR7 (5-hydroxytryptamine receptor 7): score 0.30; CTD; 1 papers
- BHLHE41 (basic helix-loop-helix family member e41): score 0.30; CTD; 0 papers

Disease: Sleep Disorders
UMLS: C0851578
